# very long-chain fatty acid catabolic process

Organism: Caenorhabditis elegans
Source: Gene Ontology annotations
Aspect: biological process
Evidence codes: IBA biological aspect of ancestor

The chemical reactions and pathways resulting in the breakdown of a very long-chain fatty acid. A very long-chain fatty acid has an aliphatic tail containing more than 22 carbons.

Genes annotated directly: involved in, IBA (5):
pmp-1, pmp-2, pmp-3, pmp-4, pmp-5

Identifier: GO:0042760
Synonyms: very-long-chain fatty acid breakdown; very-long-chain fatty acid catabolic process; very-long-chain fatty acid catabolism; very-long-chain fatty acid degradation
Parent terms: is a very long-chain fatty acid metabolic process; is a fatty acid catabolic process
